Gene set: chloride channel activity (GO:0005254)
Species: Caenorhabditis elegans
Database: WormEnrichr library GO Molecular Function AutoRIF
Set type: genes linked to the term through PubMed papers that mention both

Genes (46):
- egl-2 (Potassium voltage-gated channel protein eag)
- erm-1 (Moesin/ezrin/radixin homolog 1)
- avr-15 (Ig-like domain-containing protein;Neurotransmitter-gated ion-channel transmembrane domain-containing protein)
- exc-4 (Chloride intracellular channel exc-4)
- daf-11 (Receptor-type guanylate cyclase daf-11;guanylate cyclase)
- kcc-2 (K+/Cl-Cotransporter)
- vab-9 (Transmembrane protein 47)
- glc-2 (Glutamate-gated chloride channel subunit beta)
- tax-4 (Cyclic nucleotide-gated channel)
- mod-1 (Serotonin-gated chloride channel mod-1)
- daf-16 (Forkhead box protein O)
- skn-1 (BZIP domain-containing protein;Protein skinhead-1)
- nsy-1 (Mitogen-activated protein kinase kinase kinase nsy-1;mitogen-activated protein kinase kinase kinase)
- unc-49 (Gamma-aminobutyric acid receptor subunit beta;Neur_chan_memb domain-containing protein;Neurotransmitter-gated ion-channel ligand-binding domain-containing protein;Neurotransmitter-gated ion-channel transmembrane domain-containing protein;uncharacterized protein)
- ser-1 (G-protein coupled receptors family 1 profile domain-containing protein)
- acr-16 (Acetylcholine receptor subunit alpha-type acr-16)
- gck-3 (Germinal center kinase 3)
- ser-7 (G-protein coupled receptors family 1 profile domain-containing protein)
- avr-14 (Ig-like domain-containing protein;Neurotransmitter-gated ion-channel ligand-binding domain-containing protein)
- rol-6 (Cuticle collagen rol-6)
- clh-3 (Chloride channel protein;Chloride channel protein clh-3)
- exp-1 (Gamma-aminobutyric acid receptor exp-1)
- tax-2 (Cyclic nucleotide-binding domain-containing protein)
- clc-1 (Claudin)
- hsp-16.2 (Heat shock protein hsp-16.2;SHSP domain-containing protein)
- alfa-1 (ALS/FTD Associated gene homolog)
- gsp-1 (Serine/threonine-protein phosphatase PP1-alpha)
- nsy-4 (Clc-like protein)
- abts-1 (Anion exchange protein)
- cbs-1 (Cystathionine beta-synthase cbs-1)
- lgc-35 (Gamma-aminobutyric acid receptor subunit beta)
- cbs-2 (Putative cystathionine beta-synthase cbs-2)
- ser-4 (G-protein coupled receptors family 1 profile domain-containing protein)
- exl-1 (Chloride intracellular channel exl-1)
- glc-1 (Glutamate-gated chloride channel alpha)
- flp-1 (SQPNFLRF-amide)
- mpk-1 (Mitogen-activated protein kinase mpk-1)
- lat-1 (Latrophilin-like protein 1)
- unc-7 (Innexin;Innexin unc-7)
- madd-4 (Protein madd-4)
- dop-2 (Dopamine receptor 2)
- aqp-8 (Aquaporin-9)
- csq-1 (Calsequestrin)
- ser-5 (G-protein coupled receptors family 1 profile domain-containing protein)
- clc-2 (Clc-like protein 2)
- glc-3 (Ig-like domain-containing protein)
